Regulator (lncRNA or gene): LNCOG (lncRNA osteogenesis associated)
Species: Homo sapiens
Database: LncTarD

Positively regulated targets (1):
- ADGRD1 (adhesion G protein-coupled receptor D1): Gastric cancer, ceRNA(miR-4455), cell proliferation(+);cell migration(+);cell invasion(+);apoptosis process(-); Gastric cancer, ceRNA(miR-6845-5p), cell proliferation(+);cell migration(+);cell invasion(+);apoptosis process(-); PMID 31660034
